Organism: Homo sapiens
Source: MSigDB 2026.2.Hs, KEGG legacy pathways

Members (85):
MAPK1, CCNA1, AKT2, ADCY6, RPS6KA3, RPS6KA1, ADCY3, CDC23, PKMYT1, CCNB3, SPDYA, PIK3R2, PRKACA, ADCY4, FZR1, MOS, BUB1, CCNB2, PLK1, GNAI3, PRKX, KRAS, MAPK8, PDE3B, ANAPC1,
PIK3R3, INS, MAP2K1, ADCY9, ARAF, ANAPC7, ANAPC13, ANAPC11, CDC27, CDK1, AKT3, BRAF, ANAPC5, MAPK12, MAPK10, PGR, PIK3CG, ADCY1, RPS6KA2, CCNB1, SPDYC, ANAPC10, ADCY7, PDE3A, PIK3R5,
PIK3CA, MAPK9, MAD2L1, HSP90AA1, CPEB1, ADCY2, PIK3R1, MAPK11, CDC26, PRKACG, AKT1, CDC25A, ADCY8, PIK3CD, IGF1R, GNAI2, MAPK3, MAPK14, ADCY5, MAPK13, PRKACB, RAF1, RPS6KA6, HSP90AB1, CDC25B,
CDC16, PIK3CB, ANAPC2, MAD2L2, ANAPC4, CCNA2, CDK2, CDC25C, IGF1, GNAI1

Gene list: KEGG_PROGESTERONE_MEDIATED_OOCYTE_MATURATION
Progesterone-mediated oocyte maturation. Xenopus oocytes are naturally arrested at G2 of meiosis I. Exposure to either insulin/IGF-1 or the steroid hormone progesterone breaks this arrest and induces resumption of the two meiotic division cycles and maturation of the oocyte into a mature, fertilizable egg. This process is termed oocyte maturation. The transition is accompanied by an increase in maturation promoting factor (MPF or Cdc2/cyclin B) which precedes germinal vesicle breakdown (GVBD). Most reports point towards the Mos-MEK1-ERK2 pathway and the polo-like kinase/CDC25 pathway as responsible for the activation of MPF in meiosis, most likely triggered by a decrease in cAMP.
Exact source: hsa04914
